# PMC7303308-DataSheet 1.xlsx-EE Up-DTE-Gene

Organism: Homo sapiens
Source: Enrichr library Rummagene signatures
Set type: gene sets mined from supplementary tables of open-access papers
Resource: https://rummagene.com/

Labelled up (30):
- MTMR2 (myotubularin related protein 2)
- GLRX (glutaredoxin)
- SAPCD1 (suppressor APC domain containing 1)
- HAPLN1 (hyaluronan and proteoglycan link protein 1)
- VCF1 (VCP nuclear cofactor family member 1)
- RTN1 (reticulon 1)
- SLC38A3 (solute carrier family 38 member 3)
- PLCH1 (phospholipase C eta 1)
- NEUROD1 (neuronal differentiation 1)
- H1-1 (H1.1 linker histone, cluster member)
- CD46 (CD46 molecule)
- RALY (RALY heterogeneous nuclear ribonucleoprotein)
- HSDL2 (hydroxysteroid dehydrogenase like 2)
- UBN1 (ubinuclein 1)
- PPP3R1 (protein phosphatase 3 regulatory subunit B, alpha)
- RPL24 (ribosomal protein L24)
- RBM4B (RNA binding motif protein 4B)
- PPP4R4 (protein phosphatase 4 regulatory subunit 4)
- AIF1L (allograft inflammatory factor 1 like)
- DPF3 (double PHD fingers 3)
- HDAC4 (histone deacetylase 4)
- GALNT1 (polypeptide N-acetylgalactosaminyltransferase 1)
- LARP7 (La ribonucleoprotein 7, transcriptional regulator)
- MAPKBP1 (mitogen-activated protein kinase binding protein 1)
- NTM (neurotrimin)
- SNAP25 (synaptosome associated protein 25)
- CTDSP2 (CTD small phosphatase 2)
- WNK4 (WNK lysine deficient protein kinase 4)
- TNS1 (tensin 1)
- TAP2 (transporter 2, ATP binding cassette subfamily B member)

Study: PMC7303308
